Jacobsen Syndrome
Homo sapiens, Alliance of Genome Resources disease annotations

A chromosomal deletion syndrome that is characterized by growth retardation, psychomotor retardation, distinctive facial features, skeletal abnormalities, and isoimmune thrombocytopenia that has material basis in deletion of terminal chromosome 11q.

Identifier: DOID:0111723
Synonyms: 11q23 deletion disorder; 11q deletion disorder; 11q deletion syndrome; 11q terminal deletion disorder; chromosome 11q deletion syndrome; Jacobsen distal 11q deletion syndrome
Parent terms: is a chromosomal deletion syndrome; is a thrombocytopenia
Evidence codes: IEA electronic annotation

Associated genes (3):
- FEZ1 (fasciculation and elongation protein zeta 1): implicated via orthology, IEA based on Unc-76 (Dme)
- FEZ2 (fasciculation and elongation protein zeta 2): implicated via orthology, IEA based on Unc-76 (Dme)
- JAM3 (junctional adhesion molecule 3): implicated via orthology, IEA based on Jam3 (Mmu)
